# MYSM1 (Myb like, SWIRM and MPN domains 1)

Organism: Homo sapiens
Source: ChEA3 tissue library, prostate
Content: genes co-expressed with the factor in samples of this tissue

Co-expressed genes (300):
TUT4, TRIM33, SFPQ, AGO3, LHFPL5, EPS15, ESRRG, POU5F2, SLC35A3, GDAP2, PATJ, PFN1P2, DDI2, RNPC3, TM2D1, RP11-453N18.1, SPATA6L, MDM4, NOTCH2NLA, ASH1L, RP11-386I23.1, RP11-226E21.4, PRKAA2, ZNF233, ASPA,
SRSF4, ATAD2B, USP33, RC3H1, AC000367.1, NPAP1, DELEC1, VPS13D, MACF1, TTC34, USP24, FMO5, NHLRC2, ZBTB37, FOXJ3, ZNF621, ELK4, PDE6A, EFCAB6, NKTR, PRDM2, ZNF326, SRRM1, ZZZ3, EVI5,
OSBPL9, DNAH7, ZNF37A, RSRP1, ZNF37BP, AC092881.1, CCDC30, ABCA5, OTUD3, DPY19L3, TAB3, SHPRH, PTBP2, IGFL4, ZNF708, UBN2, AL596220.1, N4BP2L2, POC1B, GALR1, MCM9, GCC2, F2RL2, OLA1P3, LIN28A,
S100PBP, ODF2L, CTC-281F24.3, TIGD1, SMG1, MBD5, ZNF493, TET2, GK5, FAM47E, ZNF33A, CFAP70, ADH4, CLHC1, PCDHGA8, TSPAN19, AC024560.3, MPV17L, CDC14A, TMC2, AMN1, BBIP1, FBXO42, RP11-504P24.3, CHP2,
TARBP1, CFL1P1, ZFP14, KANSL1L, SERPINA10, RGPD6, ZNF587B, PHC3, RUFY2, PGBD2, ZNF891, NXNL2, ZNF283, EPC1, SLC1A6, AKAP19, RP11-15J10.8, CTD-2554C21.2, TVP23C, RP11-157K17.5, SZT2, ACTR3C, SLC30A7, PLEKHA5, RP11-274B21.1,
SLFN12L, KRABD5, SPATA17, TAS2R30, LRP2BP, INO80D, ZNF33B, RP11-454F8.2, ZNF660, DNAJC16, NPHP3, ZNF667, CATSPER2, TBC1D12, FRA10AC1, AP3B2, ACSM2B, LRRTM2, INSYN2A, EYA3, SULT1C5P, RGR, FGGY, THAP6, DIP2C-AS1,
KLF8, KIAA0825, INTS6, PCCA, PAPPA, ZNF333, B3GALT2, KCND3, LCN15, NBPF9, PARP8, CACNB2, ARHGAP15, RP11-437B10.1, B4GALNT2, CCDC171, ECHDC2, PRDM7, TTLL7, ZNF321P, TYW5, PIAS2, SHC4, GPR18, CROCCP3,
BMS1P1, MACROD2, NPIPB4, ZNF234, ZNF562, ALG13, SPATA6, SANBR, RP11-455G16.1, ZMYM6, RAB3IP, HOOK3, NBPF19, ZNF439, ZNF280D, ZNF587, ZNF527, MTMR10, ZNF790, ZNF697, PIKFYVE, MFSD1P1, RP11-9J18.1, RYR3, PALMD,
ACSM2A, ZNF470, TRDMT1, LCOR, PTCHD1, AKR1B15, RP11-484L7.2, TMEM236, SYT15, ARL17B, ZNF431, SCGB2B2, CHRM5, SBF2, AK9, CARF, ERVW-1, ZDHHC15, LRIG2, CTD-2311M21.2, ABCA9, SGIP1, ZNF540, POU2F1, ZNF141,
ZNF200, POLN, SEPTIN14, EIF4G3, ARHGAP12, ZNF225, MRTFB, HELB, CEPT1, USP6NL, TEX9, DYNAP, LRRN3, RP11-347C12.1, TRAPPC3L, LONRF2, C12orf76, ZNF507, DNAJC24, ICA1L, CRLF3, SPEN, KIN, SRSF10, GOLGA2P5,
GIPR, PBOV1, CD302, CPLANE1, NIBAN3, GTF2IP7, RANBP2, TPH2, LHX4, GOLGB1, ZNF780B, ITK, ZNF585A, CCDC66, REV3L, USP34, RORA, ZNF670-ZNF695, MPPED2, ZNF224, PCF11, CA5B, PBX1, RALGAPA1, CYB5R5,
BAZ2B, RAB3B, RP5-1063M23.3, FBXL2, ZDHHC21, EFCAB13, ZNF611, CFLAR, AC073333.1, AC109486.1, CECR7, ZNF644, CLEC2D, TATDN1P1, FAM13C, ZFYVE9, AL023806.1, ARIH1, VPS13C, ZNF235, CLCN6, RIC3, RP11-646I6.3, ZNF26, SMG1P1
